Organism: Gallus gallus
Source: Gene Ontology annotations
Aspect: biological process
Evidence codes: IEA electronic annotation; IMP mutant phenotype; TAS traceable author statement

Genes annotated directly (2):
- PCK1 (phosphoenolpyruvate carboxykinase 1): involved in, IMP PMID:14653465; IEA
- PCK2 (phosphoenolpyruvate carboxykinase 2, mitochondrial): involved in, TAS PMID:9800330; IEA

GO term: egg-laying behavior
A reproductive behavior that results in the deposition of eggs (either fertilized or not) upon a surface or into a medium such as water.
Identifier: GO:0018991
Synonyms: oviposition
Parent terms: is a reproductive behavior
